Disease: male infertility due to globozoospermia
Species: Xenopus tropicalis
Database: Alliance of Genome Resources disease annotations
Description: A spermatogenic failure characterized by male infertility caused by the majority of spermatozoa having round heads and acrosome defects.
Identifier: DOID:0112312
Synonyms: globozoospermia; globozoospermias; globozoospermia syndrome; male infertility due to round-headed spermatozoa
Parent terms: is a spermatogenic failure; is a Teratozoospermia
Child terms with annotated genes: spermatogenic failure 66 (1); spermatogenic failure 67 (1); spermatogenic failure 9 (1)
Evidence codes: IEA electronic annotation

Associated genes (1):
- hsp90b1 (heat shock protein 90kDa beta family member 1): implicated via orthology, IEA based on Hsp90b1 (Mmu)

Further genes annotated to more specific terms (3):
ccdc62, dpy19l1, zpbp2
